beta-galactoside alpha-2,6-sialyltransferase activity
Xenopus tropicalis, Gene Ontology annotations

Catalysis of the reaction: CMP-N-acetylneuraminate + beta-D-galactoside = N-acetyl-alpha-neuraminyl-(2->6)-beta-D-galactosyl derivative + CMP + H+.

Identifier: GO:0003835
Synonyms: beta-galactosamide alpha-2,6-sialyltransferase activity; beta-galactoside alpha-(2,6)-sialyltransferase
Parent terms: is a sialyltransferase activity
Aspect: molecular function
Evidence codes: IBA biological aspect of ancestor; IEA electronic annotation

Genes annotated directly (2):
- st6gal2 (ST6 beta-galactosamide alpha-2,6-sialyltranferase 2): enables, IEA; IBA
- st6gal1 (ST6 beta-galactosamide alpha-2,6-sialyltranferase 1): enables, IEA; IBA
